Organism: Saccharomyces cerevisiae S288C
Source: Saccharomyces Genome Database phenotype annotations

Genes whose perturbation gives this phenotype (10):
- ISC1 (inositol phosphosphingolipid phospholipase): null, classical genetics, large decrease in acetic acid-induced, mitochondrial-dependent regulated cell death (RCD), based on  PMID:32318242
- MCA1 (Ca(2+)-dependent cysteine protease MCA1): null, classical genetics, elevated resistance to acetic acid-induced cell death, based on viability and annexin V staining (18 PMID:37616576
- NDI1 (NADH-ubiquinone reductase (H(+)-translocating) NDI1): null, classical genetics, elevated resistance to acetic acid-induced cell death, based on viability and annexin V staining (1. PMID:37616576
- NMA111 (Nma111p): null, classical genetics, elevated resistance to acetic acid-induced cell death, based on viability and annexin V staining (13 PMID:37616576
- NUC1 (ribonuclease): null, classical genetics, SC glycerol PMID:17244531
- PDE2 (3',5'-cyclic-nucleotide phosphodiesterase PDE2): overexpression, classical genetics, large decrease in mitochondrial-dependent regulated cell death (RCD) induced by acetic acid, based o PMID:32318242
- PKH1 (serine/threonine protein kinase PKH1): null, classical genetics, small decrease in acetic acid-induced, mitochondrial-dependent regulated cell death (RCD), based on  PMID:32318242
- SCH9 (serine/threonine protein kinase SCH9): null, classical genetics, large decrease in acetic acid-induced, mitochondrial-dependent regulated cell death (RCD), based on  PMID:32318242
- TOR1 (phosphatidylinositol kinase-related protein kinase TOR1): null, classical genetics, increased survival, decreased TUNEL-positive cells and cells with high ROS levels PMID:19137548
- YPK1 (serine/threonine protein kinase YPK1): null, classical genetics, large decrease in acetic acid-induced, mitochondrial-dependent regulated cell death (RCD), based on  PMID:32318242; null, classical genetics, small decrease in acetic acid-induced, mitochondrial-dependent regulated cell death (RCD), based on  PMID:32318242

Phenotype: apoptosis: decreased (acetic acid)
Parent terms: is a apoptosis: decreased
